Ovarian Neoplasm
Homo sapiens, Harmonizome dataset DisGeNET Gene-Disease Associations

Link: https://www.disgenet.org/browser/0/1/0/C0919267
Set type: disease
Association: gene-disease associations curated from genetic association studies
Measurement: genetic association by data aggregation from genome-wide association and other genetic association studies

Genes (2210):
ABCA4 ABCA7 ABCB1 ABCB11 ABCB6 ABCB9 ABCC1 ABCC10 ABCC2 ABCG2 ABHD2 ABI1 ABO ABRAXAS1 ACACA ACE ACHE ACKR3 ACOT7 ACOXL ACR ACSL3 ACTB ACTBL2 ACTG1
ACTG2 ACTL6A ACTN3 ACTN4 ACVR1 ACVR1C ADAM10 ADAM12 ADAM15 ADAM17 ADAM19 ADAMTS16 ADAMTSL4 ADARB2 ADGRE2 ADGRE5 ADH1B ADIPOQ ADIPOR1 ADIPOR2 ADM ADNP ADRA1A ADRA2B ADRB2
ADRM1 AFM AGBL2 AGER AGO2 AGPAT2 AGR2 AGR3 AGTR1 AHR AHSA1 AHSG AICDA AIMP2 AKAP12 AKAP3 AKR1C1 AKT1 AKT2 AKT3 ALB ALCAM ALDH1A1 ALDH1A2 ALDH2
ALDH5A1 ALOX12B ALOX5 ALPP AMBP AMH AMHR2 AMPD3 ANAPC10 ANGPT1 ANGPT2 ANGPTL2 ANGPTL3 ANKLE1 ANKRD11 ANO1 ANPEP ANXA1 ANXA11 ANXA2 ANXA3 ANXA4 ANXA5 ANXA6 ANXA8
ANXA8L1 AOX1 APAF1 APBB1IP APC APC2 APELA APEX1 APLN APLNR APOA1 APOBEC3B APOE APP AQP1 AQP3 AQP5 AR AREG ARHGAP10 ARHGAP24 ARHGEF28 ARID1A ARID3B ARL11
ARNT ARR3 ARRB1 ASNS ASPM ASRGL1 ASS1 ATAD1 ATAD2 ATAD5 ATF3 ATG5 ATG7 ATM ATN1 ATP11B ATP7A ATP7B ATR ATRIP ATXN2 AURKA AXIN2 AXL B2M
BABAM1 BACH1 BACH2 BAD BAG3 BAGE BAIAP2L1 BAMBI BAP1 BARD1 BARX2 BAX BBC3 BBLN BCAR1 BCAT1 BCCIP BCHE BCL10 BCL2 BCL2L1 BCL2L11 BCL3 BCL6 BCL7A
BCL9 BCR BDH2 BDNF BECN1 BEX4 BHLHE22 BIRC2 BIRC3 BIRC5 BIRC6 BLM BMAL1 BMI1 BMP10 BMP2 BMP4 BMP7 BMPR1B BMS1 BNC2 BNIP3 BNIP3L BOD1L1 BPHL
BRAF BRCA1 BRCA2 BRD1 BRD2 BRD4 BRD7 BRIP1 BRMS1 BRMS1L BRS3 BSG BTG1 BTN3A1 BTN3A2 BUB1 BUB1B BUD31 C11orf65 C12orf75 C19orf12 C1GALT1 C20orf204 C3 C5AR1
CA9 CABLES1 CACNB1 CACUL1 CALB1 CALB2 CALCA CALCR CALM1 CALM2 CALM3 CALR CAMK4 CAMKK2 CAMKMT CAMP CAPN2 CAPNS1 CARD10 CARM1 CASP14 CASP3 CASP8 CASP9 CASR
CAT CAV1 CBFB CBLL2 CBR1 CBR3 CBS CBX2 CC2D1A CCDC54 CCK CCL15 CCL18 CCL2 CCL20 CCL21 CCL22 CCL25 CCL5 CCL8 CCN1 CCN2 CCNA1 CCNB1 CCND1
CCND2 CCNE1 CCNG1 CCNG2 CCNH CCR1 CCR2 CCR4 CCR7 CCR9 CCT4 CD14 CD151 CD163 CD164 CD1A CD24 CD248 CD274 CD276 CD34 CD36 CD40 CD44 CD46
CD47 CD55 CD59 CD63 CD68 CD80 CD82 CD99 CDC123 CDC25A CDC25B CDC42 CDC6 CDC7 CDCA5 CDCP1 CDH1 CDH11 CDH13 CDH6 CDK1 CDK12 CDK14 CDK19 CDK2
CDK2AP1 CDK4 CDK5 CDK5R1 CDK7 CDKN1A CDKN1B CDKN1C CDKN2A CDKN2B CDKN2D CDKN3 CDR2 CDX2 CEACAM1 CEACAM3 CEACAM5 CEACAM6 CEACAM7 CEACAM8 CEBPA CELSR3 CEMIP CERT1 CFLAR
CGA CGB1 CGB2 CGB3 CGB5 CGB8 CHAC1 CHAF1A CHD2 CHD5 CHEK1 CHEK2 CHFR CHGB CHI3L1 CHKA CHMP2B CHMP4C CHP2 CHPT1 CHRD CHST11 CHST15 CIB1 CIB2
CIC CIP2A CKAP2 CKAP4 CKB CLCA1 CLDN1 CLDN10 CLDN11 CLDN3 CLDN4 CLDN6 CLDN7 CLEC10A CLEC11A CLIC1 CLIC4 CLIP1 CLN3 CLOCK CLPTM1L CLU CMA1 CMIP CNDP2
CNMD CNN1 CNOT2 CNR1 CNTN2 CNTN4 COL11A1 COL11A2 COL18A1 COL5A1 COMMD1 COMMD3-BMI1 COMT COPS5 CORO1A COX5A COX5B COX8A CP CPNE3 CPOX CREB1 CREB3 CREB3L4 CREBBP
CREBZF CRH CRHR1 CRISP2 CRK CRKL CRMP1 CRP CRYZ CS CSE1L CSF1 CSF2 CSF3 CSK CSPP1 CSTB CT45A1 CTAG1A CTAG1B CTAG2 CTBP1 CTBP2 CTCF CTCFL
CTHRC1 CTNNA1 CTNNAL1 CTNNB1 CTNNBIP1 CTNNBL1 CTNND1 CTNND2 CTSB CTSD CTSL CUL4A CX3CL1 CX3CR1 CXADR CXCL1 CXCL10 CXCL11 CXCL12 CXCL14 CXCL16 CXCL2 CXCL8 CXCL9 CXCR2
CXCR3 CXCR4 CXCR6 CYGB CYP17A1 CYP19A1 CYP1A1 CYP1A2 CYP1B1 CYP27B1 CYP2A7 CYP2B6 CYP2C8 CYP3A4 CYP3A5 DAAM1 DAB2 DACT1 DAPK1 DAPK2 DAXX DCC DCK DCN DCTN4
DCTN6 DDA1 DDB1 DDB2 DDIT3 DDIT4 DDR1 DDR2 DDX1 DDX10 DDX4 DDX53 DECR1 DENR DEPTOR DESI2 DGCR8 DHDDS DHFR DHRS2 DIABLO DICER1 DIRAS3 DKK1 DKK3
DLC1 DLEC1 DLG2 DLK1 DLL4 DLX1 DLX4 DLX5 DMP1 DMRT1 DNAH8 DNAJC15 DNER DNM1L DNM2 DNM3 DNMT1 DNMT3A DNMT3B DOC2A DOCK1 DOK1 DOK2 DOT1L DPEP2
DPH1 DPYD DROSHA DSC3 DUSP1 DUSP3 DUSP4 DUSP5 DUSP6 DVL1 DYNLT3 DYRK1B E2F1 E2F2 E2F3 E2F6 E2F7 EBAG9 ECHDC1 EDN1 EDNRA EEF1A1 EEF1A2 EFEMP1 EFEMP2
EFNA1 EGF EGFR EGLN1 EHF EHMT1 EIF1 EIF3A EIF4E EIF4EBP1 EIF5 EIF5A EIF5A2 EIF5AL1 EIF6 ELAVL2 ELF3 ELK1 ELMO1 ELOB EMSY EN2 ENG ENPP2 ENTPD1
EPAS1 EPB41L3 EPCAM EPHA1 EPHA2 EPHA3 EPHA5 EPHA7 EPHB2 EPHB4 EPHX1 EPO EPOR EPS8 EPSTI1 ERAS ERBB2 ERBB3 ERBB4 ERCC1 ERCC2 ERCC3 ERCC4 ERCC5 ERCC6
EREG ERN1 ERV3-1 ERVW-1 ESR1 ESR2 ESRP1 ESRP2 ESRRA ESRRB ETFA ETS1 ETS2 ETV4 ETV5 EWSR1 EYA2 EZH2 EZR F2R F2RL2 F2RL3 F3 F9 FABP4
FAIM2 FAM168A FAM32A FAM53B FAN1 FANCA FANCD2 FANCF FANCG FANCM FAP FAS FASLG FASN FBLN5 FBP1 FBXO11 FBXO5 FBXW7 FCN2 FCN3 FDCSP FEN1 FERMT3 FGF1
FGF18 FGF19 FGF2 FGF3 FGF7 FGF8 FGF9 FGFR1 FGFR2 FGFR4 FGFRL1 FHIT FHL2 FHL5 FILIP1L FKBP14 FLI1 FLNA FLNB FLOT1 FLT1 FLT4 FMR1 FN1 FNDC3A
FOLR1 FOLR2 FOS FOSB FOSL1 FOSL2 FOXA1 FOXA2 FOXC2 FOXG1 FOXK1 FOXL2 FOXM1 FOXO1 FOXO3 FOXP1 FOXP3 FOXQ1 FOXR2 FRAS1 FRAT1 FRS2 FRY FSCN1 FSD1
FSD1L FSHR FST FSTL1 FUT1 FXYD5 FZD1 FZD4 FZD7 G6PC1 GAB1 GAB2 GABPA GADD45A GAL GALNT14 GALNT3 GALNT6 GALT GAPDH GAS6 GAST GATA2 GATA3 GATA4
GATA5 GATA6 GBE1 GBGT1 GBP1 GCHFR GCLC GCLM GCNT3 GDE1 GDF15 GDF2 GDI1 GDNF GEN1 GFPT2 GGCT GGNBP2 GGT1 GHRH GIPC1 GJA1 GJB1 GJB2 GLB1
GLI1 GLI2 GNA12 GNAI2 GNL3 GNRH1 GNRHR GOLGA6A GOLPH3 GOLPH3L GORASP1 GPC1 GPC3 GPER1 GPI GPLD1 GPR137 GPR150 GPR4 GPR42 GPX3 GPX6 GRAP2 GRB2 GRB7
GREB1 GRHL2 GRIK2 GRN GRP GSK3B GSN GSTA2 GSTK1 GSTM1 GSTM2 GSTO1 GSTO2 GSTP1 GSTT1 GSTZ1 GTF2H1 GULP1 GUSB H2AC11 H2AC13 H2AC15 H2AC16 H2AC17 H2AX
H2BC12 H2BC21 H3C1 H3C10 H3C11 H3C12 H3C2 H3C3 H3C4 H3C6 H3C7 H3C8 H4C1 H4C11 H4C12 H4C13 H4C14 H4C15 H4C16 H4C2 H4C3 H4C4 H4C5 H4C6 H4C8
H4C9 HAMP HAPLN1 HARS1 HAUS6 HAVCR2 HBEGF HCFC1R1 HDAC1 HDAC10 HDAC2 HDAC3 HDAC4 HDAC6 HDAC7 HDAC9 HEATR6 HECTD3 HEG1 HELQ HGF HGFAC HIF1A HIF1AN HIF3A
HK2 HLA-B HLA-DMB HLA-DOA HLA-DQA1 HLA-DRB1 HLA-DRB3 HLA-E HLA-G HLTF HM13 HMBOX1 HMCN1 HMGA1 HMGA2 HMGB1 HMGB3 HMMR HMOX1 HNF1B HNF4A HOOK2 HOXA1 HOXA10 HOXA11
HOXA4 HOXA5 HOXA7 HOXA9 HOXB13 HOXB9 HOXC6 HOXD1 HOXD11 HOXD3 HOXD9 HP HPGDS HPN HPR HPSE HRAS HRC HSD11B2 HSD17B1 HSD17B12 HSD17B2 HSD17B7 HSDL2 HSF1
HSP90AA1 HSP90B1 HSPA14 HSPA1A HSPA1B HSPA2 HSPA4 HSPA5 HSPA9 HSPB1 HSPB2 HSPB3 HSPD1 HSPE1 HTRA1 HTRA2 HTRA3 HUS1 HUWE1 ICAM1 ICMT ICOS ID1 ID2 ID4
IDE IDH1 IDH2 IDO1 IFFO1 IFI27 IFITM1 IFNA1 IFNA13 IFNG IFT80 IGF1 IGF1R IGF2 IGF2BP1 IGF2BP2 IGF2BP3 IGF2R IGFBP1 IGFBP2 IGFBP3 IGFBP5 IKBKB IKBKE IL10
IL11RA IL12A IL13RA2 IL15 IL16 IL17A IL17D IL17RB IL18 IL1A IL1B IL1R1 IL1R2 IL1RN IL2 IL21 IL22 IL23A IL23R IL24 IL27 IL2RA IL33 IL4 IL4R
IL6 IL6R IL6ST IL7 ILK IMMP1L IMMP2L IMPA1 INCENP ING1 ING4 ING5 INHA INHBA INPP4B INSL3 INSR INTS2 IPMK IQGAP1 IQGAP2 IRAK1 IRF2 IRF4 IRS1
ISG15 ISG20 ITCH ITGA2 ITGA5 ITGA6 ITGA8 ITGAE ITGAM ITGAV ITGB1 ITGB2 ITGB3 ITGB4 ITGB8 ITGBL1 ITIH2 ITK ITM2A JAG1 JAK1 JAK2 JAM3 JARID2 JAZF1
JMJD6 JRK JUN JUNB JUND KANSL1 KAT2A KAT2B KAT7 KAT8 KATNA1 KCNH1 KCNH2 KCNIP3 KCNMA1 KCNN3 KDM2A KDM2B KDM3A KDM4B KDM5A KDM6B KDR KEAP1 KHDRBS1
KIF14 KIF20A KIF23 KIF2A KIFC1 KISS1 KIT KITLG KL KLF2 KLF4 KLF5 KLF6 KLF8 KLF9 KLHL1 KLK1 KLK10 KLK11 KLK13 KLK14 KLK15 KLK3 KLK4 KLK5
KLK6 KLK7 KLK8 KLK9 KLRC4-KLRK1 KLRK1 KRAS KRIT1 KRT10 KRT17 KRT19 KRT5 KRT6C KRT7 KRT8 KRT9 L1CAM L3MBTL3 LAMA3 LAMC2 LAMP3 LAMTOR5 LAPTM4B LARP1 LARP4
LATS2 LCAT LCK LCN2 LCP1 LDHA LDOC1 LEP LEPR LGALS1 LGALS3 LGALS3BP LGMN LGR5 LGR6 LHCGR LIF LIG4 LILRB1 LIMD2 LIMK1 LIN28A LIN28B LIN7A LMNA
LMX1A LMX1B LNPEP LOC100288966 LOC102724560 LOC105375355 LOX LPA LPAR1 LPAR2 LPAR3 LPP LRP1 LRPAP1 LRPPRC LRRC46 LRRC59 LRWD1 LSR LTB4R LTB4R2 LTBP1 LTF LUM LY75
LYPD4 LYVE1 LZTS1 MACC1 MACIR MAGEA1 MAGEA3 MAGED4 MAGED4B MAGI2 MAK16 MAN1A1 MAP1LC3B MAP2K1 MAP2K2 MAP2K4 MAP2K6 MAP2K7 MAP3K1 MAP3K3 MAP3K5 MAP3K8 MAP4 MAPK1 MAPK14
MAPK3 MAPK8 MAPT MARCHF1 MARCHF5 MARCHF7 MARCKS MARCKSL1 MASP2 MBD2 MBTPS1 MCAM MCAT MCL1 MCPH1 MCTS1 MDC1 MDK MDM2 MDM4 MECOM MED19 MEF2A MEF2D MEGF8
MELK MEN1 MEST MET METTL3 MFAP5 MFN2 MGAT3 MGMT MIA MIB1 MICA MICALL2 MICU1 MIF MIMS2 MKI67 MKNK1 MLH1 MLH3 MLLT10 MLLT11 MME MMP1 MMP13
MMP14 MMP15 MMP19 MMP2 MMP3 MMP7 MMP8 MMP9 MMRN1 MNAT1 MOAP1 MPO MPP2 MPZL1 MRC1 MRE11 MRPL23 MRPL28 MRPS18C MSC MSH2 MSH3 MSH6 MSI1 MSI2
MSLN MSMB MSN MST1R MSX1 MT-CO1 MT-CO2 MT-CYB MTA1 MTA3 MTDH MTF1 MTHFD1 MTHFR MTOR MTSS1 MTUS1 MTX1 MUC1 MUC13 MUC16 MUC2 MUC4 MUL1 MUS81
MVD MXI1 MYB MYBL2 MYC MYD88 MYDGF MYH6 MYLK3 MYO6 MYPN N4BP1 NAALADL2 NACC1 NANOG NAPRT NAT2 NAV3 NBN NBR1 NCALD NCAM1 NCAM2 NCK1 NCK2
NCLN NCOA3 NCOA4 NDC80 NDN NDRG1 NECTIN2 NECTIN3 NECTIN4 NEDD8 NEDD9 NEFH NEK10 NEK11 NEK2 NEO1 NES NEU1 NEU3 NEURL1 NF2 NFATC1 NFE2 NFE2L2 NFIL3
NFKB1 NFKBIA NFKBIB NGF NGFR NIBAN1 NID1 NID2 NISCH NKD1 NKX2-1 NLK NLRP2 NME1 NME1-NME2 NME2 NME3 NMI NOB1 NOS2 NOS3 NOTCH1 NOTCH2 NOTCH3 NOTCH4
NPEPPS NPLOC4 NQO1 NQO2 NR1D1 NR1H2 NR1I2 NR1I3 NR2F2 NR2F6 NR3C1 NR4A1 NR5A1 NRAS NRG1 NRP1 NRSN2 NSD2 NSF NSUN2 NSUN4 NT5E NTN1 NTRK1 NTRK2
NTRK3 NTS NTSR1 NUAK1 NUAK2 NUCKS1 NUDCD1 NUDT1 NUP107 NUP62 NXF3 NXPH2 NXT1 OCIAD1 OGFR OGG1 OLFM4 OPA1 OPCML OPN5 OSCAR OTUB1 OTUD1 OTUD6A OVGP1
P4HB PADI4 PAEP PAF1 PAK1 PAK2 PAK3 PAK4 PAK5 PAK6 PALB2 PALM2AKAP2 PAPPA PARD3 PARG PARP1 PAWR PAX1 PAX2 PAX8 PBK PBOV1 PBX1 PBXIP1 PCDH8
PCDH9 PCDHA1 PCDHB3 PCLAF PCM1 PCNA PCNT PCSK6 PCYT1A PDCD1 PDCD4 PDCD5 PDE4A PDGFB PDGFD PDGFRA PDGFRB PDIA3 PDIA4 PDK1 PDK4 PDLIM2 PDLIM4 PEA15 PEBP1
PEBP4 PECAM1 PEG3 PELP1 PER2 PES1 PF4 PFN1 PFN2 PGF PGK1 PGR PGRMC1 PHB1 PHB2 PHF13 PHF19 PHF20 PI3 PIAS2 PIK3CA PIK3CB PIK3CD PIK3CG PIK3R1
PIK3R3 PIM1 PIM3 PIN1 PIP PITX2 PKM PKP3 PLA2G4C PLAA PLAAT4 PLAG1 PLAGL1 PLAGL2 PLAT PLAU PLAUR PLCG1 PLCZ1 PLEC PLEKHF1 PLEKHM1 PLG PLK1 PLK2
PLPP1 PLXNB1 PLXNB2 PMAIP1 PMEPA1 PML PMS1 PMS2 PNKD PNO1 PNP PNPLA2 POLB POLD1 POLDIP2 POLE POLR2A POMC PON1 PON2 POP4 POSTN POTED POTEF POTEM
POU4F3 POU5F1 PPA1 PPARD PPARG PPARGC1A PPIA PPM1D PPP1CC PPP1R13L PPP1R15A PPP1R1A PPP1R2C PPP2R1A PPP2R1B PPP2R2A PPP2R2C PPP2R5D PPRC1 PRB2 PRC1 PRDX1 PRDX5 PRICKLE4 PRKAA1
PRKAA2 PRKAB1 PRKACA PRKAR1A PRKCA PRKCB PRKCI PRKDC PRKN PRKRA PRL PRMT5 PROCR PROM1 PROS1 PRP4K PRPF31 PRR11 PRRT2 PRSS21 PRSS3 PRSS41 PRSS55 PRSS8 PRTFDC1
PSAP PSAT1 PSD3 PSEN2 PSG2 PSG5 PSIP1 PSMB8 PSMB9 PSMC3IP PSMD9 PSME1 PTAFR PTBP1 PTBP2 PTCH1 PTEN PTGDR2 PTGDS PTGER3 PTGS1 PTGS2 PTH PTHLH PTK2
PTK6 PTK7 PTN PTP4A3 PTPA PTPN1 PTPN11 PTPN13 PTPN6 PTPRC PTPRU PTPRZ1 PTTG1 PUM1 PXDN PXN PYCARD PYGO2 QKI QPCT QRSL1 RAB22A RAB23 RAB25 RAB5A
RAC1 RAD50 RAD51 RAD51B RAD51C RAD51D RAD52 RAF1 RAI14 RALBP1 RALY RAP1B RARA RASAL2 RASSF1 RASSF2 RASSF7 RB1 RB1CC1 RBBP6 RBFOX2 RBL2 RBM3 RBM38 RBM45
RBMS3 RBP1 RBP4 RBX1 RCBTB1 RCC2 RCCD1 RECQL REEP5 REG1A REG4 RELA RENBP REST RET RETN RGS10 RGS5 RHBDF2 RHOA RHOB RIF1 RIGI RMI1 RNASE2
RNASE3 RNASEL RNASET2 RNF146 RNF19A RNF2 RNF20 RNF43 ROBO1 ROBO3 ROCK1 ROCK2 ROR1 ROR2 ROS1 RPE65 RPH3AL RPL22L1 RPS6KA1 RPS6KA6 RPS6KB1 RPS7 RRAS2 RRM2 RSAD2
RSF1 RSPO1 RUNX1 RUNX1T1 RUNX2 RUNX3 RUVBL1 RYK S100A1 S100A10 S100A11 S100A14 S100A4 S100A6 S100A7 S100B S100P SACK1D SALL2 SALL4 SAT1 SATB1 SCAF1 SCAI SCD
SCGB1A1 SCGB2A1 SCN1A SCO2 SDC1 SEC14L1 SELENBP1 SELP SEM1 SEMA3A SEMA4D SEMA6A SEMG1 SENP1 SEPTIN9 SERBP1 SERPINA3 SERPINA5 SERPINA6 SERPINB3 SERPINB5 SERPINC1 SERPIND1 SERPINE1 SERPINF1
SERPING1 SERTAD1 SETD2 SETD7 SETDB1 SF1 SFN SFRP1 SFRP2 SFRP4 SFRP5 SFTPD SGK1 SH2B3 SH2D4B SHARPIN SHBG SHMT1 SIK2 SIK3 SIRT1 SIRT2 SIRT3 SIRT5 SIRT6
SIX1 SIX5 SKAP1 SKP2 SLC11A2 SLC12A9 SLC13A2 SLC13A5 SLC16A1 SLC22A10 SLC22A2 SLC22A3 SLC25A3 SLC25A37 SLC26A3 SLC27A2 SLC2A1 SLC2A3 SLC2A5 SLC30A1 SLC31A1 SLC35A2 SLC39A4 SLC4A11 SLC52A2
SLC5A5 SLC5A6 SLC6A1 SLC6A12 SLC6A8 SLC9A9 SLCO6A1 SLIT2 SLIT3 SLPI SLX4 SMAD2 SMAD3 SMAD4 SMAD7 SMARCA1 SMARCA4 SMARCE1 SMC2 SMPD1 SMUG1 SMURF1 SMYD3 SNAI1 SNAI2
SNAP23 SNAP29 SNCA SNCAIP SNCG SNTN SOAT1 SOCS1 SOCS3 SOD1 SOD2 SOHLH2 SORBS2 SOS1 SOX1 SOX11 SOX17 SOX18 SOX2 SOX3 SOX4 SOX6 SOX7 SOX9 SP1
SPA17 SPAG7 SPAG9 SPARC SPARCL1 SPATA2 SPDEF SPDYA SPECC1 SPG7 SPHK1 SPINK1 SPINK13 SPINT1 SPINT2 SPMIP5 SPOCK1 SPOCK2 SPOP SPP1 SPPL3 SPRY1 SPRY4 SPSB1 SPZ1
SQSTM1 SRA1 SRC SRD5A2 SREBF1 SRPX SRR SRRM2 SRSF10 SRSF3 SRY SSH3 SST SSTR4 ST14 ST3GAL1 ST6GAL1 ST6GALNAC1 STAG1 STAG3 STAT1 STAT3 STAT4 STC1 STC2
STIL STING1 STIP1 STK11 STMN1 STOML2 STOML3 STS SUB1 SULF1 SULT1A1 SULT1E1 SUSD2 SYCE1L SYCP2 SYK SYNE1 SYT1 SYTL2 TAB1 TAB3 TACSTD2 TAP1 TARS1 TARS2
TARS3 TBC1D8 TBC1D9 TBCE TBX15 TBX3 TCEAL7 TCF12 TCF21 TCF7L2 TCHP TEAD1 TEK TENM2 TENM4 TEP1 TERT TES TET1 TET3 TEX11 TEX19 TFAM TFAP2A TFEB
TFF1 TFPI TFPI2 TGFA TGFB1 TGFB3 TGFBI TGFBR2 TGFBR3 TGIF2 TGM2 THBD THBS1 THBS2 THEMIS2 THOC1 THPO THRA THSD7A THY1 TICAM2 TIE1 TIMM8A TIMP1 TIMP2
TIMP3 TIPARP TK1 TKT TLE3 TLR1 TLR2 TLR4 TLR7 TLR8 TLR9 TM4SF1 TM7SF2 TMED2 TMED7 TMED7-TICAM2 TMEM14A TMEM158 TMEM45A TMEM88 TMEM97 TMPRSS3 TMPRSS4 TMSB10 TNC
TNF TNFAIP8 TNFRSF10A TNFRSF10B TNFRSF10C TNFRSF11A TNFRSF11B TNFRSF12A TNFRSF14 TNFRSF1A TNFRSF21 TNFRSF4 TNFRSF6B TNFRSF9 TNFSF10 TNFSF15 TNKS TOMM34 TOP2A TOPBP1 TOR2A TOX3 TP53 TP53BP1 TP63
TP73 TPD52 TPM4 TPO TPX2 TRAF2 TRAP1 TRIAP1 TRIM13 TRIM16 TRIM27 TRIM28 TRIM44 TRIM50 TRIM52 TRIM56 TRIM59 TRIT1 TRMT11 TRMT9B TRO TRPC1 TRPC3 TRPM7 TRPV6
TRRAP TSC2 TSG101 TSGA10 TSPAN12 TSPYL5 TTC28 TTF1 TTLL5 TTR TUBA1C TUBB3 TUG1 TUSC2 TUSC3 TWIST1 TWIST2 TWNK TXNDC17 TYMP TYMS UBAP2 UBASH3B UBB UBC
UBD UBE2C UBE2F UBE2M UBE2N UBE2Z UBR5 UBXN11 UCHL1 UCHL3 UCHL5 UGT1A1 UHRF1 UIMC1 ULK1 UMOD UNC93A UQCRC1 UQCRFS1 URI1 USE1 USF1 USHBP1 USP1 USP11
USP13 USP14 USP17L2 USP36 USP39 USP47 USP5 USP9X UTP14C UTRN UVRAG VASH1 VASH2 VCAM1 VCAN VDR VEGFA VEGFC VEGFD VEPH1 VHL VIM VMP1 VPS13C VPS37A
VPS51 VSIG1 VSIG4 VSIR VTA1 VTCN1 VTN WASF3 WDFY2 WDR77 WEE1 WFDC2 WLS WNK1 WNT10A WNT11 WNT2B WNT5A WNT7A WRAP53 WRN WT1 WWOX WWP2 WWTR1
XAF1 XBP1 XDH XIAP XPA XPC XPO1 XRCC1 XRCC2 XRCC3 YAP1 YEATS4 YWHAZ ZBTB17 ZBTB46 ZC3H18 ZEB1 ZEB2 ZFTA ZG16B ZMYND10 ZNF143 ZNF217 ZNF277 ZNF281
ZNF318 ZNF350 ZNF365 ZNF385B ZNF398 ZNF415 ZNF423 ZNF671 ZNRD2 ZUP1
